Organism: Homo sapiens
Source: Harmonizome dataset GeneRIF Biological Term Annotations
Set type: biological term
Association: gene-biological term associations from literature-supported statements describing functions of genes
Measurement: association by literature curation

Genes (16):
EGLN3, ERBB2, HIF1A, LIPT1, MAPK1, MAPK3, NOTCH1, NOTCH3, PDHA1, PDHB, PDHX, PDK2, PDK4, PDP1, SIRT4, SRSF2

Set: pdh
